# combined oxidative phosphorylation deficiency 34

Organism: Homo sapiens
Source: Rat Genome Database disease ontology annotations
Evidence codes: IAGP association of genotype and phenotype

A combined oxidative phosphorylation deficiency typically characterized by congenital sensorineural deafness, increased serum lactate, and hepatic and renal dysfunction that has material basis in homozygous or compound heterozygous mutation in the MRPS7 gene on chromosome 17q25.1.

Genes annotated directly (1):
- MRPS7 (mitochondrial ribosomal protein S7): IAGP from OMIM; IAGP from ClinVar PMID:25741868; IAGP from ClinVar PMID:28492532

Identifier: DOID:0111497
Synonyms: COXPD34; MRPS7-related condition; syndromic sensorineural deafness due to combined oxidative phosphorylation defect; syndromic sensorineural deafness due to COXPD; syndromic sensorineural hearing loss due to COXPD
Parent terms: is a autosomal recessive disease; is a combined oxidative phosphorylation deficiency
